B cell proliferation
Bos taurus, Gene Ontology annotations

The expansion of a B cell population by cell division. Follows B cell activation.

Identifier: GO:0042100
Synonyms: B lymphocyte proliferation; B-cell proliferation; B-lymphocyte proliferation
Parent terms: is a B cell activation; is a lymphocyte proliferation
Child terms with annotated genes: B cell proliferation involved in immune response (3)
Aspect: biological process
Evidence codes: IEA electronic annotation; ISS sequence or structural similarity

Genes annotated directly (3):
- CD40LG (CD40 ligand): involved in, IEA; ISS
- CD79A (CD79a molecule): involved in, ISS; IEA
- MEF2C (myocyte enhancer factor 2C): involved in, ISS

Genes annotated directly: involved in, IEA (7):
CD180, CD70, CTPS1, NFKBIZ, PTPRC, RASGRP1, VAV1

Further genes annotated to more specific terms (2):
- CD19 (CD19 molecule)
- HMGB1 (high mobility group box 1)
